Organism: Homo sapiens
Source: Harmonizome dataset HMDB Metabolites of Enzymes
Set type: metabolite
Association: protein-metabolite associations by manual literature curation
Measurement: association by literature curation

Genes (34):
- APOC3 (apolipoprotein C3)
- CPT1A (carnitine palmitoyltransferase 1A)
- MOGAT1 (monoacylglycerol O-acyltransferase 1)
- LIPE (lipase E, hormone sensitive type)
- SLC27A1 (solute carrier family 27 member 1)
- CPT2 (carnitine palmitoyltransferase 2)
- DGAT1 (diacylglycerol O-acyltransferase 1)
- MTTP (microsomal triglyceride transfer protein)
- CEL (carboxyl ester lipase)
- PLB1 (phospholipase B1)
- LIPF (lipase F, gastric type)
- APOA5 (apolipoprotein A5)
- APOA4 (apolipoprotein A4)
- LIPC (lipase C, hepatic type)
- MOGAT2 (monoacylglycerol O-acyltransferase 2)
- PNLIPRP2 (pancreatic lipase related protein 2 (gene/pseudogene))
- LPL (lipoprotein lipase)
- CETP (cholesteryl ester transfer protein)
- PNPLA3 (patatin like domain 3, 1-acylglycerol-3-phosphate O-acyltransferase)
- MGLL (monoglyceride lipase)
- CPT1B (carnitine palmitoyltransferase 1B)
- P4HB (prolyl 4-hydroxylase subunit beta)
- CES1 (carboxylesterase 1)
- CD36 (CD36 molecule (CD36 blood group))
- APOE (apolipoprotein E)
- LIPA (lipase A, lysosomal acid type)
- PNLIP (pancreatic lipase)
- PNLIPRP1 (pancreatic lipase related protein 1)
- MOGAT3 (monoacylglycerol O-acyltransferase 3)
- DGAT2 (diacylglycerol O-acyltransferase 2)
- LIPG (lipase G, endothelial type)
- APOA1 (apolipoprotein A1)
- APOB (apolipoprotein B)
- PNPLA4 (patatin like domain 4, phospholipase and triacylglycerol lipase)

Set: TG(20:3(5Z,8Z,11Z)/16:0/20:3n6)
Link: http://www.hmdb.ca/metabolites/HMDB50911
